Organism: Homo sapiens
Source: Enrichr library Rare Diseases GeneRIF Gene Lists
Set type: genes associated with a disease
Resource: https://www.ncbi.nlm.nih.gov/gene/about-generif

Genes (10):
- SEMA5A (semaphorin 5A)
- GSK3B (glycogen synthase kinase 3 beta)
- DNM2 (dynamin 2)
- MN1 (MN1 proto-oncogene, transcriptional regulator)
- TERT (telomerase reverse transcriptase)
- RPS14 (ribosomal protein S14)
- ICE1 (interactor of little elongation complex ELL subunit 1)
- GSK3A (glycogen synthase kinase 3 alpha)
- CTNND2 (catenin delta 2)
- CTNND1 (catenin delta 1)

Gene list: Cri du chat syndrome
